CHN1
Homo sapiens, miEAA, miRTarBase mature

microRNAs (2):
hsa-miR-1301-3p, hsa-miR-92a-3p
